microRNA set: C1orf50
Species: Homo sapiens
Database: miEAA, miRTarBase mature

microRNAs (93):
- hsa-miR-106a-5p
- hsa-miR-106b-5p
- hsa-miR-1237-3p
- hsa-miR-1267
- hsa-miR-1277-5p
- hsa-miR-1289
- hsa-miR-129-5p
- hsa-miR-1297
- hsa-miR-143-3p
- hsa-miR-1470
- hsa-miR-17-5p
- hsa-miR-186-3p
- hsa-miR-190a-3p
- hsa-miR-20a-5p
- hsa-miR-20b-5p
- hsa-miR-2117
- hsa-miR-26a-5p
- hsa-miR-26b-5p
- hsa-miR-302a-3p
- hsa-miR-302b-3p
- hsa-miR-302c-3p
- hsa-miR-302d-3p
- hsa-miR-302e
- hsa-miR-3120-3p
- hsa-miR-3163
- hsa-miR-3194-3p
- hsa-miR-3198
- hsa-miR-3665
- hsa-miR-367-5p
- hsa-miR-372-3p
- hsa-miR-373-3p
- hsa-miR-410-3p
- hsa-miR-4252
- hsa-miR-4277
- hsa-miR-4287
- hsa-miR-4294
- hsa-miR-4309
- hsa-miR-431-5p
- hsa-miR-4423-5p
- hsa-miR-4438
- hsa-miR-4465
- hsa-miR-4469
- hsa-miR-4499
- hsa-miR-4534
- hsa-miR-4632-3p
- hsa-miR-4643
- hsa-miR-466
- hsa-miR-4667-3p
- hsa-miR-4685-3p
- hsa-miR-4708-5p
- hsa-miR-4731-5p
- hsa-miR-4770
- hsa-miR-4789-3p
- hsa-miR-5011-5p
- hsa-miR-5089-5p
- hsa-miR-512-3p
- hsa-miR-519d-3p
- hsa-miR-520a-3p
- hsa-miR-520b-3p
- hsa-miR-520c-3p
- hsa-miR-520d-3p
- hsa-miR-520e-3p
- hsa-miR-520g-3p
- hsa-miR-520h
- hsa-miR-526b-3p
- hsa-miR-548u
- hsa-miR-5586-5p
- hsa-miR-5589-5p
- hsa-miR-5691
- hsa-miR-5697
- hsa-miR-570-3p
- hsa-miR-589-3p
- hsa-miR-6088
- hsa-miR-619-5p
- hsa-miR-6501-5p
- hsa-miR-6504-3p
- hsa-miR-6506-5p
- hsa-miR-6514-5p
- hsa-miR-657
- hsa-miR-6746-3p
- hsa-miR-6801-5p
- hsa-miR-6805-3p
- hsa-miR-6807-5p
- hsa-miR-6845-3p
- hsa-miR-6867-3p
- hsa-miR-7113-3p
- hsa-miR-7151-3p
- hsa-miR-7161-5p
- hsa-miR-744-3p
- hsa-miR-8055
- hsa-miR-8082
- hsa-miR-924
- hsa-miR-93-5p
